# myo-inositol transport

Organism: Aspergillus nidulans FGSC A4
Source: Gene Ontology annotations
Aspect: biological process
Evidence codes: IEA electronic annotation

The directed movement of myo-inositol into, out of or within a cell, or between cells, by means of some agent such as a transporter or pore. Myo-inositol is 1,2,3,4,5/4,6-cyclohexanehexol, a growth factor for animals and microorganisms.

Genes annotated directly: involved in, IEA (10):
- ANIA_08912 (uncharacterized protein)
- ANIA_05323 (uncharacterized protein)
- ANIA_02869 (sugar porter family MFS transporter)
- ANIA_03210 (sugar porter family MFS transporter)
- ANIA_02465 (uncharacterized protein)
- ANIA_04316 (putative MFS myo-inositol transporter)
- ANIA_02794 (putative MFS sugar transporter)
- ANIA_10812 (uncharacterized protein)
- ANIA_10845 (uncharacterized protein)
- ANIA_06804 (uncharacterized protein)

Further genes annotated to more specific terms (1):
- ANIA_10692 (uncharacterized protein)

Identifier: GO:0015798
Synonyms: vitamin Bh transport
Parent terms: is a organic hydroxy compound transport
Child terms with annotated genes: myo-inositol import across plasma membrane (4)
